rno-miR-154-5p
Rattus norvegicus, miRDB v6.0

Method: targets predicted by MirTarget, scored from 50 to 100; a score above 80 is most likely real

Predicted targets, score 80 to 90 (14):
- Grem1 (gremlin 1, DAN family BMP antagonist)
- Clec12b (C-type lectin domain family 12, member B)
- Hdhd3 (haloacid dehalogenase-like hydrolase domain containing 3)
- Slc22a25 (solute carrier family 22, member 25)
- Gatm (glycine amidinotransferase)
- Lrrtm2 (leucine rich repeat transmembrane neuronal 2)
- Ca13 (carbonic anhydrase 13)
- Pask (PAS domain containing serine/threonine kinase)
- Evi5 (ecotropic viral integration site 5)
- Lrrc57 (leucine rich repeat containing 57)
- Nudt4 (nudix hydrolase 4)
- Adamtsl3 (ADAMTS-like 3)
- Gng10 (G protein subunit gamma 10)
- Cul2 (cullin 2)

Predicted targets, score 90 to 100 (9):
Zfp84, Trem3, Dock1, Hnrnpr, Hmcn1, Ube3a, Rbm34, Dll3, Cdca4
